Organism: Homo sapiens
Source: Enrichr library CellMarker Augmented 2021
Set type: marker genes of a cell type
Resource: http://biocc.hrbmu.edu.cn/CellMarker/

Genes (93):
- FOXL2NB (FOXL2 neighbor)
- TEAD4 (TEA domain transcription factor 4)
- WNT3 (Wnt family member 3)
- FOXC2 (forkhead box C2)
- SIX5 (SIX homeobox 5)
- POPDC3 (popeye domain cAMP effector 3)
- GRIN2D (glutamate ionotropic receptor NMDA type subunit 2D)
- SH2D5 (SH2 domain containing 5)
- GLIS2 (GLIS family zinc finger 2)
- AXL (AXL receptor tyrosine kinase)
- PCSK9 (proprotein convertase subtilisin/kexin type 9)
- DIAPH3 (diaphanous related formin 3)
- CHST3 (carbohydrate sulfotransferase 3)
- IGF2BP1 (insulin like growth factor 2 mRNA binding protein 1)
- BMP1 (bone morphogenetic protein 1)
- PACSIN3 (protein kinase C and casein kinase substrate in neurons 3)
- CD276 (CD276 molecule)
- FSCN1 (fascin actin-bundling protein 1)
- HOXA11 (homeobox A11)
- TUBB3 (tubulin beta 3 class III)
- PHLDA2 (pleckstrin homology like domain family A member 2)
- BDNF (brain derived neurotrophic factor)
- GAL (galanin and GMAP prepropeptide)
- PRRX2 (paired related homeobox 2)
- RGS20 (regulator of G protein signaling 20)
- DLL3 (delta like canonical Notch ligand 3)
- MTHFD1L (methylenetetrahydrofolate dehydrogenase (NADP+ dependent) 1 like)
- PCGF2 (polycomb group ring finger 2)
- DLX1 (distal-less homeobox 1)
- ETV4 (ETS variant transcription factor 4)
- FZD9 (frizzled class receptor 9)
- NCS1 (neuronal calcium sensor 1)
- CTXN1 (cortexin 1)
- NXN (nucleoredoxin)
- CDR2L (cerebellar degeneration related protein 2 like)
- CBARP (CACN subunit beta associated regulatory protein)
- SYDE1 (synapse defective Rho GTPase activating protein 1)
- DKK1 (dickkopf Wnt signaling pathway inhibitor 1)
- ANTXR1 (ANTXR cell adhesion molecule 1)
- FADS1 (fatty acid desaturase 1)
- AJUBA (ajuba LIM protein)
- BCAR1 (BCAR1 scaffold protein, Cas family member)
- HOXC9 (homeobox C9)
- SERPINH1 (serpin family H member 1)
- GPR176 (G protein-coupled receptor 176)
- FIBCD1 (fibrinogen C domain containing 1)
- FGF2 (fibroblast growth factor 2)
- COL7A1 (collagen type VII alpha 1 chain)
- FOXL1 (forkhead box L1)
- IFNWP19 (interferon omega 1 pseudogene 19)
- RAI14 (retinoic acid induced 14)
- UCN2 (urocortin 2)
- ARSI (arylsulfatase family member I)
- MTCL1 (microtubule crosslinking factor 1)
- TEAD1 (TEA domain transcription factor 1)
- CALU (calumenin)
- COL4A2 (collagen type IV alpha 2 chain)
- DBN1 (drebrin 1)
- FZD2 (frizzled class receptor 2)
- ARHGEF10 (Rho guanine nucleotide exchange factor 10)
- LOXL2 (lysyl oxidase like 2)
- FOSL1 (FOS like 1, AP-1 transcription factor subunit)
- EHD2 (EH domain containing 2)
- TCEAL9 (transcription elongation factor A like 9)
- LY6K (lymphocyte antigen 6 family member K)
- TWIST1 (twist family bHLH transcription factor 1)
- GPX8 (glutathione peroxidase 8 (putative))
- FJX1 (four-jointed box kinase 1)
- P3H4 (prolyl 3-hydroxylase family member 4 (inactive))
- CPZ (carboxypeptidase Z)
- TUBB6 (tubulin beta 6 class V)
- TRIP13 (thyroid hormone receptor interactor 13)
- CBS (cystathionine beta-synthase)
- FOXL2 (forkhead box L2)
- DLX2 (distal-less homeobox 2)
- GBX2 (gastrulation brain homeobox 2)
- ANLN (anillin, actin binding protein)
- TWIST2 (twist family bHLH transcription factor 2)
- TMEM158 (transmembrane protein 158)
- SIX4 (SIX homeobox 4)
- INHA (inhibin subunit alpha)
- TNFRSF12A (TNF receptor superfamily member 12A)
- FKBP10 (FKBP prolyl isomerase 10)
- PYCR1 (pyrroline-5-carboxylate reductase 1)
- ADRA1D (adrenoceptor alpha 1D)
- IL11 (interleukin 11)
- HSF2BP (heat shock transcription factor 2 binding protein)
- KIF7 (kinesin family member 7)
- STC2 (stanniocalcin 2)
- CCL26 (C-C motif chemokine ligand 26)
- TFAP2A (transcription factor AP-2 alpha)
- GLI2 (GLI family zinc finger 2)
- FOXD1 (forkhead box D1)

Gene set: Granulosa cell:Ovary
